Organism: Homo sapiens
Source: MSigDB 2026.2.Hs, Human Phenotype Ontology

Members (166):
ABCD1, ACBD6, ADNP, AKT1, ALDH18A1, ALDH3A2, ALMS1, ALS2, AP5Z1, ARSA, ARX, ATL1, ATP13A2, ATXN10, ATXN2, ATXN8, ATXN8OS, AUH, BAP1, BIN1, BNC2, BORCS8, CABP4, CACNA1G, CACNA1H,
CAPN1, CFAP43, CHMP2B, CHRNA2, CHRNA4, CHRNB2, CLCNKB, COG5, COPB1, COQ2, CPT1C, CRH, CST3, CYP7B1, DDHD2, DEPDC5, DKK1, DNM2, DNMT1, DPH5, EIF2AK2, ERLIN1, ERLIN2, FA2H, FARS2,
FGFR3, FITM2, FLVCR1, FMR1, FRMD5, FRYL, FUS, FUZ, GAA, GABRA1, GABRB3, GABRG2, GALC, GALNT2, GBA2, GBE1, GGT1, GJC2, GNE, HACE1, HEXB, HLA-DQB1, HLA-DRB1, HMBS, HPS6,
HPSE2, HS6ST2, HSPD1, HTRA1, IFT57, IGHMBP2, JAM2, JRK, KCNC3, KCND3, KCNT1, KIF5A, KMT2B, KY, LRIG2, MNX1, MORC2, MTMR14, MYF6, MYO1H, MYORG, NAA60, NEFL, NEXMIF, NF2,
NGF, NIPA1, NOTCH2NLC, NOTCH3, PANK2, PDGFB, PDGFRB, PEX11B, PIK3CA, POT1, PPFIA3, PRDM8, PSAP, RETREG1, RNF170, RSRC1, RTN2, RYR1, SACS, SBF1, SCN9A, SIGMAR1, SLC12A3, SLC1A4, SLC20A2,
SLC44A1, SLC9A6, SMARCB1, SMARCE1, SMO, SORD, SPAST, SPG11, SPG7, SPTLC1, SPTLC2, SQSTM1, STUB1, SUFU, SYNE1, TARDBP, TBCD, TBP, TBXT, TERT, TIMM50, TOP2B, TRAF7, TREM2, TRIO,
TRMT2B, TRPV4, TTR, TYROBP, UBAP1, UBQLN2, VANGL1, VANGL2, VCP, VPS13C, WASHC5, XPR1, ZC4H2, ZEB2, ZFYVE26, ZMYM2

Gene set: HP_URINARY_INCONTINENCE
Urinary incontinence. Loss of the ability to control the urinary bladder leading to involuntary urination. [https://orcid.org/0009-0006-4530-3154, PMID:12559262]
Exact source: HP:0000020
